Organism: Homo sapiens
Source: Harmonizome dataset GO Biological Process Annotations
Set type: biological process
Association: gene-biological process associations from curated gene annotations
Measurement: association by literature curation

Genes (7):
AGT SLAMF8 RFK DRD5 IL13 INS AGTR1

Set: regulation of nad(p)h oxidase activity
Any process that modulates the activity of the enzyme NAD(P)H oxidase. (Gene Ontology, GO_0033860)
Link: http://amigo.geneontology.org/amigo/term/GO:0033860
